PMC11558691-tables5_bbae592.xlsx-HNF4A-Genes_HNF4A
Homo sapiens, Harmonizome dataset Rummagene Transcription Factor Associations 2026

Study: PMC11558691
Set type: transcription factor
Association: gene-transcription factor associations from automated text-mining of biomedical literature
Measurement: association by text-mining

Genes (12):
- ADAMTSL1 (ADAMTS like 1)
- ARHGAP29 (Rho GTPase activating protein 29)
- C2 (complement C2)
- COL22A1 (collagen type XXII alpha 1 chain)
- CTDSP1 (CTD small phosphatase 1)
- DNAJB2 (DnaJ heat shock protein family (Hsp40) member B2)
- FCGBP (Fc gamma binding protein)
- FLNB (filamin B)
- MAPK10 (mitogen-activated protein kinase 10)
- SFRP2 (secreted frizzled related protein 2)
- SPN (sialophorin)
- TCL1A (TCL1 family AKT coactivator A)
